GO term: regulation of actin cytoskeleton organization
Species: Xenopus tropicalis
Database: Gene Ontology annotations
Description: Any process that modulates the frequency, rate or extent of the formation, arrangement of constituent parts, or disassembly of cytoskeletal structures comprising actin filaments and their associated proteins.
Identifier: GO:0032956
Synonyms: regulation of actin cytoskeleton organisation
Parent terms: is a regulation of actin filament-based process; is a regulation of cytoskeleton organization
Regulates: regulates actin cytoskeleton organization
Child terms with annotated genes: regulation of actin filament length (85); regulation of actomyosin structure organization (17); regulation of actin filament organization (111)
Aspect: biological process
Evidence codes: IBA biological aspect of ancestor; IDA direct assay; IEA electronic annotation

Genes annotated directly (4):
- rock2 (Rho-associated, coiled-coil containing protein kinase 2): acts upstream of or within, IEA | involved in, IBA
- abl1 (ABL proto-oncogene 1, non-receptor tyrosine kinase): acts upstream of or within, IDA (occurs in axonal growth cone) PMID:24520051; IEA
- baiap2 (BAI1-associated protein 2): acts upstream of or within, IEA
- LOC100485322 (brain-specific angiogenesis inhibitor 1-associated protein 2): acts upstream of or within, IEA

Genes annotated directly: involved in, IBA (34):
- arap1 (ArfGAP with RhoGAP domain, ankyrin repeat and PH domain 1)
- arap2 (ArfGAP with RhoGAP domain, ankyrin repeat and PH domain 2)
- arap3 (ArfGAP with RhoGAP domain, ankyrin repeat and PH domain 3)
- arhgap17 (Rho GTPase activating protein 17)
- arhgap44 (Rho GTPase activating protein 44)
- arhgef15 (Rho guanine nucleotide exchange factor 15)
- arhgef16 (Rho guanine nucleotide exchange factor 16)
- arhgef19 (Rho guanine nucleotide exchange factor 19)
- arhgef26 (Rho guanine nucleotide exchange factor 26)
- cit (citron rho-interacting serine/threonine kinase)
- efna5 (ephrin A5)
- fam107a (family with sequence similarity 107 member A)
- LOC116408406 (rho-related BTB domain-containing protein 2-like)
- LOC116412407
- mlst8 (MTOR associated protein, LST8 homolog)
- naa20 (N(alpha)-acetyltransferase 20, NatB catalytic subunit)
- ngef (neuronal guanine nucleotide exchange factor)
- pak1 (p21 protein (Cdc42/Rac)-activated kinase 1)
- pak3 (p21 protein (Cdc42/Rac)-activated kinase 3)
- rac2 (Rac family small GTPase 2)
- rac3 (Rac family small GTPase 3)
- rhoa (ras homolog family member A)
- rhoa.2 (ras homolog gene family, member A, gene 2)
- rhobtb1 (Rho related BTB domain containing 1)
- rhobtb2 (Rho related BTB domain containing 2)
- rhoc (ras homolog family member C)
- rhof (ras homolog family member F (in filopodia))
- rhog (ras homolog family member G)
- rhog2 (RHOG family member 2)
- rnd1 (Rho family GTPase 1)
- rnd3 (Rho family GTPase 3)
- rock1 (Rho-associated, coiled-coil containing protein kinase 1)
- sh3bp1 (SH3-domain binding protein 1)
- siglec15l (sialic acid binding Ig like lectin 15 like)

Further genes annotated to more specific terms (117):
vil1, wasf3, svil, tmod4, cyfip1, cdc42ep5, hip1r, LOC733735, ppm1f, LOC101734770, naa80, pick1, kank2, arpc5, XB5901009, tmod2, arfip1, arpc5l, synpo2, obscn, tmod3, sptbn4, arhgap28, gsn, lmod2,
flii, add1, asap3, carmil1, kank4, rhpn2, ssh2, carmil3, ect2, LOC100491722, twf1, brk1, cyfip2, evl, hax1, capza2, hip1, ttn, kank3, limk1, avil, synpo2l, ppm1e, arhgef10, pfn2,
cyria, baiap2l2, fhod1, limch1, cracd, plekhh2, dbnl, cdc42ep4, dbn1, add2, LOC101730247, capza1, fhod3, ssh1, twf2, capzb, ssh3, lmod3, pfn1, washc5, sptb, gmfg, arfip2, kank1, XB5822256,
ap1ar, synpo, LOC100485792, arhgap40, arhgef10l, cttn, vill, mtpn, plekhg2, arpin, baiap2l1, wasf2, sptbn2, hcls1, fchsd1, nck1, vasp, myo3a, add3, itgb1, LOC100496020, cdc42ep1, fchsd2, asb2, sptbn1,
abitram, rhpn1, nck2, tmod1, lmod1, arhgap18, capg, cyrib, mtss1, XB5900382, cdc42ep2, cotl1, cdc42ep3, wasf1, gmfb, myo3b, scin
